extracellular matrix protein binding
Gallus gallus, Gene Ontology annotations

Binding to a protein that is part of an extracellular matrix.

Identifier: GO:1990430
Parent terms: is a protein binding
Aspect: molecular function
Evidence codes: IBA biological aspect of ancestor; IEA electronic annotation; IPI physical interaction

Genes annotated directly (4):
- CLEC14A (C-type lectin domain containing 14A): enables, IBA; IEA
- ITGAV (integrin subunit alpha V): enables, IEA
- MEPE (matrix extracellular phosphoglycoprotein): enables, IPI with UniProtKB:Q9PRS8 PMID:10551857; IPI with UniProtKB:V5NUE7 PMID:10551857; IBA
- Q9PRS8: enables, IPI with MEPE PMID:10551857
